# WRKY24 (AT5G41570) (part 3 of 3)

Organism: Arabidopsis thaliana
Source: AGRIS AtRegNet

DAP-seq targets, PMID 27203113, continued:
AT2G16210, MYB4R1, AT1G23510, SPL12, EXPA14, AT2G02550, AT1G66180, AT1G26640, AT1G14330, AT2G22380, NiaP, AT5G11970, iPGAM2, MGT4, TCX2, nPAP, AT3G29152, AT5G04730, AT4G28030, AGL57, AT2G12500, AT4G17240, AT1G60420, AT3G01740, AT2G03020,
AT2G37975, AT4G17690, ATCSLC08, AT1G32460, AT2G24620, AT3G48205, MC8, AT1G48070, TET14, AT1G54445, AT5G24180, AT4G33420, AT4G16500, AT3G60440, MAKR1, BZIP53, HVA22J, AT1G74680, AT5G49560, TRM4, BAK1, AT5G60548, AT2G21840, BSK2, AT1G64830,
AT2G11851, EXO70H2, AT5G15660, OPT4, AT3G44060, AT2G46380, AT2G47390, AT1G63820, AT1G69890, AT1G30730, AT1G56050, AT1G67900, TIP1, AT5G11140, AT1G14688, CYP72A7, UGT73B2, AT3G20620, AT3G29785, AT5G11560, AT1G11160, AT1G47860, AT1G43895, AT4G30640, FUR1,
AT4G00955, DL1, HO4, ERS, SYP121, BEN1, CYP86A2, AT1G02990, NAC2, TOC64-V, AT5G37540, AT5G32450, AT3G28550, URE, AGP4, CAT3, AT1G67820, AT1G80690, AT5G64090, AT3G22072, AT2G29340, AT3G50210, AT1G44707, AT1G55270, QWRF2,
HSFA2, LHCA4, AT3G09830, AT5G13890, AT1G12890, AT5G65340, AT2G39160, AT2G28960, AT5G10010, CRK31, AT1G61890, MYB3, AT2G01480, AT2G22530, AT1G07476, AT1G80130, LPD1, KAN3, AT4G27620, AT2G13295, AT4G24420, AT5G02180, AT2G40995, PEX11D, AT1G59865,
RRTF1, WAVH2, AT1G23037, AT1G19540, FBA6, WDR55, UGT72E1, AT3G29034, CYP705A25, KAN, AT4G33180, ARR4, DGL, G6PD6, AT4G26480, PUB26, AT4G17610, AT5G35207, AT1G20490, AT5G38160, AT4G05590, AT5G11550, EMB3127, UGP2, IWS1,
GASA5, AT1G36070, PIN6, PSK3, AT3G03700, RLP36, AT1G59660, YLS5, CNGC17, RAPTOR2, AT5G43196, AT4G01700, MIR168b, AT5G50330, AT5G51160, EMB2656, AT5G38210, AT5G24230, AT5G46260, RABA2c, MLO12, AT1G53420, AT3G19055, FP3, CYP89A2,
J3, IDD5, AT3G11960, NP1, WRKY4, SAC51, ESE2, UGT72B3, AT1G69190, AT3G50120, AT4G04745, AT3G63070, AT4G27270, AT5G64850, AT5G48560, AT1G61460, AT4G02220, AT1G72430, AT2G46662, AT3G01202, AT5G64830, BGLU12, AT3G10195, AT5G16900, AT2G36630,
AT1G61420, ATG8G, AT2G26370, AT3G17340, AAS, KIPK, AT3G21352, AT1G80610, AT3G46690, RIF10, HGO, AT2G40990, AT4G27657, PLDEPSILON, AT1G34044, AT2G03000, WRKY23, AT4G27220, AGL81, AT1G43835, AT3G44700, AT5G50120, AT5G53840, ASG5, MIR158a,
CML43, AT5G56452, AT2G05970, NIA1, NRAMP1, CYP96A13, MIPS1, AT4G00070, AT1G03030, AT1G76530, AT4G25692, AT2G23360, NDR1, GSTU8, LUH, AT1G56710, AT5G60710, SPDS3, AT3G48237, AT3G12390, AT2G42060, RBK2, AT4G15775, AT3G27321, SUS1,
AT5G06660, AT1G70740, AT5G55132, AT5G59930, PBL1, BCA4, AT4G33590, AT4G18670, AT3G02242, AT5G10150, AT2G37220, OPR2, AT5G25800, AT1G67920, sks7, TLP7, AT4G15070, AT4G28160, AT5G64880, ACT8, AT5G48657, AT2G22510, NIP4;2, ELF4, CYP705A6,
LBD1, NRT1.7, CIP4.1, SCPL12, SAUR9, AT5G55270, NAP1;4, AT5G43550, CRLK1, AT1G70400, AT4G20770, AT5G41680, AT5G16950, AT1G09390, AT1G72700, GL2, NIG, AT1G27330, AT2G15670, AZG2, ARIA, AT4G26550, UGT74F2, AT5G59020, AAE7,
NAC050, AT2G28970, AT5G52020, AT1G34330, AT5G20640, AT5G28000, HMGB5, KUP5, AT1G60340, RLP15, VHA-E3, GRIK1, AT5G36937, AT1G20640, AT1G77770, ATRER1C1, XF1, AT3G28918, AT1G21670, ERF104, AT1G45063, AT1G44120, GH9B17, AT4G16040, AT4G29735,
ACX4, RPS6, AT5G13250, POR C, CKB3, HDG2, ERF14, PFS2, AT1G51890, CHX17, PUB23, KCS19, AT5G35460, AT5G41250, COQ3, AT1G28740, UMAMIT13, AT5G47980, TCP15, AT2G03010, AT1G33440, GK-1, AT1G04900, AT3G53668, AT2G30190,
RTFL8, AT3G54880, AT1G57670, AT3G42792, AT1G21070, AT2G18200, AT2G23520, VCL1, PTB3, PLT1, AT5G26330, HCEF1, AT5G65500, RS41, AT2G45300, AT2G01250, AT3G20610, AT2G44120, GDH2, AT5G60250, AT3G01327, AT5G19473, AT2G13760, LSH10, MEF7,
AT5G25470, MOT1, PAP14, AT3G25610, AT3G26890, AT4G27852, AT3G51690, DCP5, AT2G40113, AT1G18390, AT4G02410, CPK29, AT1G55830, AT3G54750, AT5G25020, PUX4, AT5G53588, AT2G36690, TRM18, MYB1, AT1G06002, LOX1, AT3G43715, LCR48, AT5G44350,
AT5G56480, CLL1, AT5G24600, NHL8, AT5G08230, ATFP8, AT3G51340, PYRB, AT2G35680, AT3G03160, PRPL35, NUDX13, AT1G24320, AT1G09130, AT4G25400, MLO15, AT3G21290, AT1G24485, ACR3, LAF3, AT4G01515, UBC20, AT1G21440, AT2G46420, AT3G55672,
AT4G11930, MIR842, AT3G30120, AT1G74010, AT4G33620, AT1G76070, FUT5, AT2G32150, AT5G14360, GAE1, WRR4, NTT1, AT2G40400, AT3G46930, PGP1, AT1G53600, SAE2, AT1G73325, SCE1, AT5G40910, AT1G74800, AT4G24320, AGB1, AT5G20060, AT1G71090,
XGD1, AT3G14840, AT5G01210, AT3G43200, AT5G28465, AT5G43420, SUR1, NUDX25, AT5G42420, AT2G41950, HINT 2, TRM23, AT5G03010, AT1G45140, ALG10, RNR1, AT5G11325, AT4G17616, AT1G28830, AT3G13280, TOM22-V, DLAH, AT1G72870, AT1G66900, AT1G43980,
AT4G22470, AT2G23700, AT5G46170, MO1, BOP2, AT1G49800, PERK11, PP2-A14, TPP2, Toc90, AT4G32870, MAC5A, PLP8, CYCD4;1, CAX2, AT3G62260, AT4G11310, ACHT5, PRA1.G2, AT1G64385, AT5G54240, AT3G42830, AT5G38500, RR5, AT1G15190,
CPFTSY, TMN6, ARFB1C, RBP47C, AT2G47720, AT3G15357, PTR4, ELIP2, PKDM7D, AT5G13980, AT5G28310, AT5G28288, AT3G10185, AT5G23212, AT4G03300, AT2G11170, AT5G42960, AT1G76570, TRX2, AT3G44810, AT3G58200, AT3G14910, AT3G61560, AT4G37483, BIA1,
AT2G11150, AT5G48020, AT2G38840, AT3G61117, CPK9, AT3G57350, AT3G49130, AT3G50640, LRS1, RTL2, UMAMIT24, AT3G01880, CYP82F1, CYP705A13, EIF2, IAMT1, AT4G08945, AT3G53080, PIE1, PG2, AT2G13146, AT1G30700, ALAAT2, AT5G32520, AT1G19860,
AT1G72125, PMEAMT, 5PTase14, AT5G22690, AT2G34190, AT3G42796, ABCG21, AT2G13490, AT1G77095, P4H2, AT3G03290, EXO70B1, AT5G19230, AT2G44798, Y14, ACT11, AT3G26510, AT5G12340, RAP2.10, AT1G48290, AT3G43402, GYRA, CYCD2;1, AT5G27750, AT2G29995,
AT2G22805, XEG113, AT5G53590, AT1G53366, AT1G34300, CEV1, AT5G47020, AT5G67020, AT3G06890, AT5MAT, AT1G07175, AT1G15400, AT5G28253, AT3G02790, RTFL12, AT1G65130, AT1G52110, AT2G23300, AT3G52565, AT5G08180, CYP71A12, STI, AT2G20350, AT5G02550, AT2G43890,
DFB, AT3G27390, EMB3142, EIF3B-2, AT3G25210, AT5G46780, AT1G06550, AT5G59270, AGD13, AT3G22920, AT3G28923, AT2G26240, AT5G25070, ENT4, AT3G12410, CERK1, AT3G45440, GRF4, CPK31, AT4G32060, ACS, AT4G37530, AT3G27220, AT5G57500, BGAL4,
AT5G48175, AT2G43210, AT4G39060, AT1G66090, ESC, AT5G19240, AT5G58720, AT2G31860, AT2G15870, GTB1, CALS1, PSD1, AT1G53120, AT5G17930, TRM21, AT3G26770, AT5G60290, AT1G22190, AT2G47820, AT1G35840, AT3G56030, WRKY27, AT4G17660, AT3G60410, E12A11,
AT3G44150, MRPL11, UBP11, EXO70H1, SOL1, AT1G13485, AT5G02420, MIR319a, GT72B1, AT3G33058, AT2G44340, AT4G31310, AT1G77220, AT4G14390, AT3G54130, AT1G01660, AT4G18425, ADT4, MEE34, AT2G37670, AT2G36370, AT3G32047, ERD7, AT5G54860, AT4G14385,
AT5G25970, AT1G03370, GAPCP-2, CRK11, AT3G20640, MIM, HSL1, AT5G03640, AT3G13800, AT1G08165, CPK32, TBL8, LRR XI-23, AT1G36320, AT2G30780, AT1G36660, AT2G28920, ATCS, AT1G17450, TET12, AT2G28660, LZF1, AT3G49950, ZIP9, G18F,
AT1G70505, TRM8, OWL1, AT5G60800, AT4G33100, AT4G22530, MAPKKK13, AT5G60530, AT3G07260, AT2G04500, WOX14, PK3, AT5G48605, AT5G09880, AT4G23760, ESP, AT5G46490, SPL1, AT2G20100, AQI, AT1G10090, CYP710A3, AT1G06840, AT3G07340, AT1G69980,
emb2735, RPA1A, AT4G37190, BZIP27, Nek7, TOPP1, GEA6, NUDT4, AT5G53110, MYB94, CLA1, AT1G63580, AT3G53270, AT1G17860, POLA2, AT5G46915, Cand3, AT5G46900, AT1G11050, AT1G47810, AT1G60783, AT3G29170, AT1G76620, AT1G69140, AT1G45760,
WOX13, AT5G11570, emb2411, AT1G71350, AT1G74450, AT5G28630, AT4G20930, CSA1, EXO70B2, EDL1, TMN7, SCPL34, AT1G29850, AT1G16950, EIF3G1, AT2G35410, AT1G05450, AT1G11240, DPL1, AT5G17500, AT2G35200, CYP51G2, AT3G60710, SDG29, AT2G37820,
KEA1, TPR8, AT1G28990, AT1G05575, AT5G41810, AT5G07505, AT3G03828, AT3G01513, AT3G57030, ASML2, PUR ALPHA-1, FDM1, AT4G24840, AT2G38870, AT1G52200, AT5G37480, AT2G14796, AT4G31460, AT1G18070, AT5G62720, AT3G15420, CUL3, AT1G09880, HR4, NOL,
AT4G24160, KAT3, AT3G10440, DDB1A, AT4G04313, AT1G15885, CYP702A3, AT5G08695, AT1G65070, ATSAC1B, AT4G11393, AT2G03580, LOG5, DCP5-L, AT2G11600, MYB120, AT5G25850, AT1G21330, AT2G05800, AT3G43950, AT1G36880, AT3G05440, AT5G06490, SYN2, NRPB10,
BXL1, GRF3, AT3G26960, AT3G27150, PDCB4, AT1G36350, AT4G02940, AT1G69900, UCNL, AT1G13470, FT, PME61, YUC5, PBP1, AT2G14810, AT3G05220, AT4G14780, AT3G26720, WAKL4, AT4G11120, ATMIN7, AT5G02230, AT4G19925, AT1G25460, AT2G33850,
AT2G16660, AT2G31432, AT4G23000, AT4G18060, PRAF1, RALFL31, YUC8, AT5G19670, FYPP1, MIR447b, AT1G30340, AT4G14819, AT1G63730, MYB3R-3, VDAC2, EXPA7, MAMI, AT4G12065, AT3G11420, AT2G13190, RAV2, SPHK1, MSR1, AT1G56020, AGL6,
AT1G59710, AT3G55646, BGLU31, AT3G43450, NAC053, AT2G47960, AT1G77890, TIM, TBL15, WRKY40, NCED2, AT1G35340, LBD18, AT4G10720, AT4G22290, IRX15-L, IRX12, FD1, GI, LHCA2, AT3G60780, AT3G53840, PP2-B6, AT3G45095, CYP705A1,
AT3G27420, AT5G47435, AT2G14880, LTI65, AT3G54980, AT3G21770, ARSK1, UMAMIT42, TIF3H1, AT2G01820, AT1G17495, AT2G35380, DIS2, AT5G23380, SYP125, AT1G61260, AT1G28680, AT3G14260, ATPXG2, AT3G24610, AT5G28830, KCS12, AT3G05050, GATA5, AT2G05910,
HCF153, LCR39, AT5G21940, AT5G49770, MIR391, AT2G24693, AT3G21965, AT5G23870, NAC057, AT3G61410, CPK5, AT3G04980, AT5G13130, AT4G03923, AT1G33900, AT4G14280, UPS1, AT5G43910, AT3G47010, AT5G52690, AT5G09670, MIR165a, SMAP1, AT4G28380, AMT1;2,
AT3G21940, AT5G22700, AT3G17740, SECE1, AT5G19050, PEN3, AT5G67430, MAP70-3, AT5G51620, AT1G52060, AT1G16700, AT3G53390, MOR1, AT3G51670, HAC5, AT1G15405, AT1G53710, AT4G35985, AT5G27900, ECA3, IQD26, AT3G47030, SOS2, SRD2, AT1G17160,
AT1G67270, OFP18, AT5G46295, AT3G16565, AT4G08690, HA7, RUS2, AT1G51920, EMB2719, GulLO2, AT1G49870, AT2G43690, OFP13, AT3G48675, AT1G60380, AT1G14240, PUB22, AT1G14650, AT1G77580, BRS1, EXO70G1, AT5G12040, AT5G44050, AT4G09170, AT4G34950,
AKN2, AT5G54460, AT2G06922, AT5G37450, LAC10, AT1G01980, AT3G16432, AT4G16530, AT2G30850, AT5G11130, AT5G54920, AT5G62560, AT3G25233, AT3G22690, AT5G53830, HMA3, AT2G38920, AT3G48420, AT5G52552, AT2G06040, AT2G24130, SMZ, KOR2, AT1G31520, AT2G19160,
SNL2, AT3G51075, JAZ6, emb1345, TTA1, CYP705A5, AT1G62250, AT5G52530, AT5G24680, AAP4, SRO2, AT5G23610, AT1G01630, AT5G12850, AT1G04390, CYP97B3, AT5G65166, AT4G03965, MAPKKK14, AT1G71691, AT1G71360, CLE6, AT5G67630, AT3G04721, CAD9,
SDR3, AT1G05650, AT4G38030, HB-3, EDS5, OPCL1, AT3G54520, AT3G12100, AT2G07716, AT3G04700, HST, GRIK2, CB5-E, AT2G30660, AT3G50835, AT4G23520, UGT78D2, AT4G19930, FER, AT1G31490, GRP2B, AT3G17850, AT3G11930, RIN3, AT3G50590,
SCPL19, AT4G32330, AT2G20298, PUX2, PRE5, AT5G10970, CYP735A2, AT5G53030, SIP2, CXXS1, AT5G01175, FUT4, AT5G09345, MED8, AT1G26470, AT1G28850, AT1G70770, AT5G56590, ASPG1, ILR3, BSL1, PUB12, CYP71A25, AT1G30640, AT3G10260,
AT2G20270, AT5G49920, BRCA1, AT3G24180, HSI2, AT3G27200, AT5G32630, AT1G66553, AT4G16155, AT1G23170, AT1G57720, AT5G25930, CalS7, PHT1;8, ESK1, CIP111, PEPKR1, AT1G50120, PSEUDOSRKA, AT3G18510, AT3G52105, AT3G57958, AT1G60900, AT5G11027, AT1G53660,
GRP14, RPS15, AT1G51805, AT3G04854, ZF14, AT4G01960, UCP2, AK-HSDH II, COBL1, PTR3, AT2G43760, AT1G25300, CPD, KEA6, LACS1, GRP19, AT3G32023, HMGB3, LSF1, 5PTASE13, SOT12, REV3, AT2G47200, GSTU11, AT4G25160,
AT2G04110, AT5G38900, SR1, BGAL5, SEC14, AT5G05570, AT5G07150, AT5G15260, AT3G30705, TIL2, BOP1, ISA1, AT1G23830, AT3G48860, PKR2, RAP2.7, AT5G43211, VMA10, AT4G11810, AT5G38212, AT3G15200, AT5G24070, PHO2, AT4G32440, AT1G80831,
AT5G37210, GDAP1, ACR10, EXPA12, FRU, XND1, AT4G04296, AT5G05300, ALY1, AT1G06730, AT4G19570, DCL4, AT4G39840, AT1G63840, AT5G01120, AT2G02960, STOP1, AT1G75900, CCOAMT, AT1G26930, AT1G33811, AT2G44780, AT3G16555, SYN4, AT5G56350,
AT4G14370, AT1G76770, ERD5, AT2G07704, AT3G62840, PUP8, AT5G14210, AT1G57650, AT4G32860, FUS6, RALFL30, AT3G12930, AT2G35030, AT1G23910, AT2G39170, AT3G14380, AT2G03821, RAC6, AT5G66910, AT1G22040, ARF3, JAL31, AT3G63320, AT5G13810, AT2G30032,
AT1G13310, AT3G13880, AT1G14010, AT2G24615, AT1G11500, MGP3, AT2G25355, AT1G13609, GMI1, AUX1, AT1G09290, AT1G60890, AT1G23750, HAC12, AT3G59230, AT1G06135, AT5G22930, AT1G35660, AT3G60730, AT1G05550, AT5G44600, AT1G62301, AT3G42970, AT1G78330, AT4G08039,
AT1G67880, cPT1, AT3G50180, AT5G27970, AT1G62010, AT3G61545, AT2G32470, VP2, AT3G04750, AT1G77655, AT3G62280, SWEETIE, AT2G18115, AT3G23160, OCT6, AT3G18790, AT1G17010, AT1G61370, AT1G75210, RUP2, AT5G45630, AT5G46450, ABCB4, HB-2, LINC4,
AT5G62610, AT1G20795, CAX5, CYP705A22, TGA9, AT3G10300, AT1G45015, AT3G10350, ANAC087, AT4G31740, AT1G51380, AT4G08691, AT5G54148, AT2G04490, AT2G36680, AT5G38220, VPS45, AT5G29635, AT2G44578, AT2G21905, AT3G20460, AT3G09000, AT5G03320, AT3G58280, AT5G60370,
AT3G62120, XTH20, NAC096, CRU3, AT5G25820, AT5G43040, AT1G49490, EXO70C2, AT5G11220, MIOX2, CRR22, UGT76B1, AT1G72950, PER64, MDAR6, PIL1, ZCF37, AT1G56140, AT3G52500, NCS1, ATP-PRT2, AT3G54530, AT2G30060, ARV1, AT4G18000,
CYP707A3, AT2G47680, AT2G30560, AT2G22802, AT5G24250, SULTR1;2, AT2G37435, AT1G72880, emb1967, AT5G41170, WAKL5, AT4G16355, AT3G10180, NDB4, AT2G27630, AT2G37500, AT5G45280, VGDH1, WRKY54, APL, AT1G67120, AT4G23540, AT3G29037, AT2G36320, ACA8,
AT5G28210, AT1G69430, AT1G53645, CAF1b, CRCK3, AT2G01790, AT5G64100, AT5G03795, BPS1, FC2, AT4G14100, LYK5, AT1G19030, AT5G15390, AT3G51350, AT5G22400, AT3G45851, AT1G18460, AMT1;1, AT4G39230, AT4G32924, AT3G06070, NRT2:1, AT2G39960, EIN2,
AT1G61470, WOL, AT3G26934, AT1G55100, AT5G53360, AT4G36945, AT3G03670, MSRB7, AT1G74300, ACS2, AT4G15030, PDIL1-6, NAP1;3, AT4G23364, AT5G48770, ACD5, ARD4, AT3G09620, AT5G22050, SKIP16, MYB70, AT3G48980, PYD4, AT5G23760, AT3G60920,
MET18, AT2G41810, AT4G39970, PDE149, AT1G06170, AT2G14878, MIR869, AT1G30590, FAF2, AT5G46510, CYP705A20, AT5G54700, AT3G04990, AT2G19460, AT1G14600, AT2G28990, AT5G41540, POK, BAT1, AT5G16610, ELF4-L1, EER4, AT5G54710, AT4G12090, AT4G02580,
AT3G28510, SS3, AT3G57480, AT1G67410, PAD3, ACS11, AT3G57790, TRN2, AT3G16940, FUT6, AT4G13540, CSLD6, AT2G33710, WRKY58, NIP5;1, SUVR1, TET13, AT1G36622, NHL3, AT3G20270, FCLY, EDA3, AT5G06370, AT3G21810, AT3G46430,
IRX1, KTF1, SHV3, AT1G34750, RGF8, I-2, AT3G13594, AT2G35250, AT3G19850, AT4G33565, AT1G73170, AT5G66240, AT2G16580, AT2G24250, HSK, AT1G62075, AT1G51790, AT1G15670, WOX10, AHP1, AT4G20920, AT2G02630, CYP83B1, AT4G26288, URED,
RGL2, DOT3, AT3G47560, AT3G19240, AT3G50665, PUM8, AT5G67410, AT5G29550, AT1G61770, FRUCT5, AT3G02610, AT3G53600, AT5G29613, SOM, RBE, APC7, AT3G04540, ALA2, BPS3, AT1G54430, TIP2, AT3G07274, AT1G10410, ABCI17, AT3G46480,
AT1G19485, LBD19, AT3G52870, AGP22, AT4G09040, AT5G66580, AT3G13480, G6PD2, FRO2, AT2G07811, ARF17, AT2G33900, AT2G12770, AT5G06330, TGG1, AT2G13910, AT5G24430, AT5G57230, UTR3, AT2G03100, HDG9, AT2G47630, AT1G80290, AT1G24600, AT1G76970,
AT3G09060, AT1G05400, AT1G44542, PBRP, AT1G48490, AT4G18630, AT3G43610, AT2G04680, AT5G33330, ROT3, AT4G20730, AT4G01880, AT5G63340, AT4G02370, AT4G37100, AT2G20724, ELF5A-3, AT4G39830, AT3G07200, AT1G28400, MTO1, AT5G27220, AT1G16670, AT5G52390, GRF10,
AT1G78780, AT2G40116, AT1G78840, AT5G48680, AT1G26100, AT5G58784, scpl50, AT4G06477, LARP1a, AT1G30755, AT4G27840, SCRL21, RGLG2, CCP3, AT2G30600, AT5G31821, AT4G00356, AT2G13851, AT4G10500, AT3G04360, AT3G61763, AT1G24240, AT3G12915, ORC1B, AT3G62140,
AT5G49665, AT2G01810, TBL5, AT3G61820, AT1G28250, SDR5, AT2G33707, LIG1, AT5G39850, AT1G30550, AHP4, AT4G19360, AT1G64190, AT1G49560, RLP16, AT5G19420, AT1G32160, AT1G18700, RLP13, GSTZ1, AT3G55160, DR4, AGP18, LOG4, KCS1,
AT5G60320, AT3G11560, RANBP1, AT1G33475, AT3G20380, AT5G11500, AT4G20210, AT1G12380, ELF4-L4, AT2G29790, AT2G18560, AT4G32030, AT5G53592, AT3G31906, HSP1, AT3G29690, AT4G20006, AT5G01350, AT2G15690, CLE16, PAB3, AT5G26250, AT2G29810, AT1G17640, SERK1,
PRMT7, AT3G54070, XTH31, AT5G47250, OTP80, AT5G36297, EXO70E2, BBX18, AT1G03457, AT2G19440, BAP2, ATI2, ZW9, SUC1, AT5G54062, HXK2, AT1G27990, SYP73, AT1G45688, OFP15, AT3G45410, RPL23AA, AT5G12000, XIK, AT2G28590,
AT1G12244, ROC1, AT3G29644, OXA1L, AT1G57700, AT5G35753, AT3G09030, GL3, TAG1, AT2G13665, HMGB2, SYN1, AT1G50720, RL2, AT2G31425, AT1G77750, MAP1B, AT4G34150, ATARD2, AT1G11210, CIPK21, AT4G29905, AT5G29060, AT5G55560, EPF1,
XYL1, PROPEP3, SFR6, DELTA-OAT, PDF2, AT3G56060, AT1G52700, UGE3, MYB92, NDL2, GF14 PHI, IRT1, AT5G01732, PSBX, AT1G69030, ACBP5, PP2-B5, GIK, AT5G36090, AT3G50200, AT5G53135, AT4G05060, AT2G20280, AT2G36480, MYB62,
AT1G29465, emb2739, AT1G75163, AT5G06560, SIP1, AT4G17215, AT3G18950, ERS1, KCR1, AT4G11200, AT5G05180, NHO1, CCR1, AT1G03740, AT5G46720, AT3G21351, AT4G05250, RBP47C', LCR6, AT2G44735, AT4G09480, AT1G36150, AT2G42350, AT2G39410, AT5G38340,
AT5G18180, RABA1e, ARR3, GPAT1, AT1G06330, AT1G06923, AT3G44516, AT3G29033, IPK1, CAT2, MIR778, AT2G37700, AT3G51890, AT2G39540, ARL2, NAC086, AT1G22140, AT3G45200, AT3G62330, AT2G20740, AT4G10540, GGPS4, AT2G27770, CYT1, LCR43,
AT5G61260, AT1G67720, MIR171b, PDE327, AT5G40590, CIP8, AT5G03440, AT4G28890, AT5G10460, AAT1, AT1G27170, AT4G22810, AT2G03110, AT3G09320, AT5G40981, AT1G36020, AT2G34810, ANT, AT5G57340, AT5G56880, WRKY50, ATPMEPCRC, AT3G49370, LACS9, AT3G02670,
AT2G39980, ACL5, AT1G77730, AT4G08160, HERK2, MIR173, AT5G25280, ACS8, HYP1, CESA10, MIR393b, AT3G32050, AT5G54300, CCD1, AT1G63600, AT4G31650, AT1G69250, AT1G65080, EDA4, CUC3, BHLH92, AT5G22090, MEE55, AT4G19520, AT1G36060,
PRL, OCT2, STP4, ASPGA1, PFA-DSP2, PFD3, AT1G01453, XTH13, AT1G13820, AT1G62310, AT2G25310, AT5G52140, PRS2, AT1G10330, CYP71B23, SWEET12, AT3G16280, AT5G05598, ROPGEF4, TY1, AT5G27020, SD2-5, TTL4, AT4G32640, AT4G06632,
PAP3, AT5G50860, AT3G56410, AT5G47970, KU80, AT1G76994, RHF1A, AT1G05380, AT1G17930, AT3G57100, AT5G55570, AT1G64850, sks16, AT1G59740, RLP5, AT1G56700, AT1G53250, ETT, GLR1.3, MTPA2, EPF2, AT5G08010, STZ, MYB76, CBL5,
B160, AT5G54370, AT3G23550, NAC044, AT4G39280, AT4G02340, AT2G40925, AT3G26240, EP3, MAPKKK17, AT4G33467, AT4G12360, AT4G06641, AT1G34320, AT5G13950, SK18, EDA39, AT5G64690, AT1G11540, AT1G32120, DCP2, ATG8H, AT4G18250, GRX480, PRXR1,
AACT1, AT3G62080, AT3G30650, AT4G08850, CGLD27, AT2G36600, WRKY48, TAP46, HIPP25, AT1G71950, PHB3, AT5G56560, AT1G27100, AT5G55056, TRFL10, AT1G56415, AT5G42250, TRM3, AT3G13310, AT1G54450, AT3G09440, AT4G31020, FDM4, KUP7, AGO9,
ICK5, AT5G10695, PDE135, AT1G29870, APA1, LECRKA4.1, AT2G01023, AGF1, AT2G34990, AT3G60700, AT1G56480, AT5G35526, OLEO3, AT4G39780, AT1G16170, AT3G30740, LCR49, AT4G05018, AT1G22570, ORP3C, AT4G35500, AT3G44205, APY1, LCR31, PUB14,
OVA6, AT5G10770, CRT1b, AT1G59725, MYB96, AT5G66340, AT1G79740, AT1G59770, AT1G30960, AT1G12990, AT1G12423, AT5G39670, SPA3, CML37, AT4G22020, AT3G57320, AT3G23090, WRKY8, COL5, AT1G07485, AT1G29650, MAML-4, AT5G20050, AT1G12760, ERD4,
AT4G12760, MYB39, NAS4, NF-YA10, AT3G21320, XIH, AT2G33970, AT1G02260, AT1G25886, AT1G09400, BCS1, AT1G28280, AT5G04120, AT2G32340, AT1G15890, AT1G09160, AT1G35535, TH9, AT3G10020, GLR2.5, CRU2, AT1G05020, AT1G31163, AT2G23450, AT5G05310,
AT1G18382, AT1G10190, AT4G16630, CAM3, AT3G20530, CDT1B, AT5G66800, AT5G52272, AT2G44220, AT1G69350, LCR16, AT5G08520, NAC001, AT1G63570, CRK, AT1G23350
